# cortical cytoskeleton

Organism: Xenopus tropicalis
Source: Gene Ontology annotations
Aspect: cellular component
Evidence codes: IBA biological aspect of ancestor

The portion of the cytoskeleton that lies just beneath the plasma membrane.

Genes annotated directly: is active in, IBA (5):
arpc5 arpc5l capza1 capza2 gypc

Further genes annotated to more specific terms (36):
- rtkn (rhotekin)
- gmfg (glia maturation factor, gamma)
- bsn (bassoon presynaptic cytomatrix protein)
- hcls1 (hematopoietic cell-specific Lyn substrate 1)
- anln (anillin, actin binding protein)
- actn3 (actinin alpha 3)
- sptbn4 (spectrin, beta, non-erythrocytic 4)
- hip1 (huntingtin interacting protein 1)
- sptan1 (spectrin, alpha, non-erythrocytic 1)
- shroom3 (shroom family member 3)
- actn4 (actinin alpha 4)
- sptbn2 (spectrin, beta, non-erythrocytic 2)
- pclo (piccolo presynaptic cytomatrix protein)
- mlph (melanophilin)
- LOC101734770 (mucin-2-like)
- actn1 (actinin alpha 1)
- hip1r (huntingtin interacting protein 1 related)
- myrip (myosin VIIA and Rab interacting protein)
- dbn1 (drebrin 1)
- mapre1 (microtubule associated protein RP/EB family member 1)
- llgl1 (LLGL1, scribble cell polarity complex component)
- vcl (vinculin)
- shroom4 (shroom family member 4)
- actn2 (actinin alpha 2)
- LOC100494783 (uncharacterized LOC100494783)
- shroom2 (shroom family member 2)
- llgl2 (LLGL2, scribble cell polarity complex component)
- sptbn1 (spectrin, beta, non-erythrocytic 1)
- shroom1 (shroom family member 1)
- gmfb (glia maturation factor, beta)
- cttn (cortactin)
- dbnl (drebrin like)
- sptb (spectrin beta, erythrocytic)
- cotl1 (coactosin-like F-actin binding protein 1)
- sptbn5 (spectrin, beta, non-erythrocytic 5)
- capzb (capping actin protein of muscle Z-line subunit beta)

Identifier: GO:0030863
Parent terms: is a cytoskeleton; part of cell cortex
Child terms with annotated genes: cortical actin cytoskeleton (33); cortical microtubule cytoskeleton (1); cytoskeleton of presynaptic active zone (2)
